Gene list: PMC7924267-media-9.xlsx-Mesothelial Cell Dn-Feature
Species: Homo sapiens
Database: Enrichr library Rummagene signatures
Study: PMC7924267
Set type: gene sets mined from supplementary tables of open-access papers
Resource: https://rummagene.com/

Labelled down (611):
A2M, ABCA7, ABCC3, ABHD17C, ACADL, ACAP1, ACOXL, ACSL1, ACTB, ACVRL1, ADAM19, ADAMTS6, ADAP2, ADCY7, ADGRE2, ADGRE5, ADGRF5, ADGRL4, ADGRV1, ADIPOR2, AFF3, AGR3, AKAP13, ALDH1A1, ALOX5,
ALPL, ANGPT1, ANK3, ANKRD13D, ANO2, ANPEP, AOAH, AP1S2, APBB1IP, APOE, AQP4, ARFGAP3, ARHGAP15, ARHGAP25, ARHGAP30, ARHGAP31, ARHGAP42, ARHGAP45, ARHGDIB, ARHGEF38, ARHGEF6, ARID3A, ARL4C, ASXL2, ATP13A4,
ATP1B1, ATP6AP1, ATP8B4, BCL11B, BGN, BIN2, BMP5, BRD9, BST2, BTG1, BTN2A1, BTN2A2, BTN2A3P, C1QA, C1QB, C5AR1, C7, CABIN1, CALCRL, CAMK4, CAPN8, CARD11, CCBE1, CCDC141, CCDC88B,
CCDC88C, CCND1, CD163, CD247, CD36, CD4, CD44, CD53, CD74, CD82, CD83, CD86, CD93, CD96, CDC42SE2, CDH13, CDH5, CDYL2, CEACAM1, CEACAM5, CEACAM6, CEACAM7, CEBPB, CEP70, CFD,
CIITA, CLDN5, CLEC1A, CLEC2D, CLEC7A, CLIC6, CMIP, CMKLR1, CNN2, COL4A1, COL4A2, COL6A3, COTL1, CPM, CR1, CR1L, CSF3R, CSMD1, CTSC, CTSH, CTSS, CTSZ, CXCR4, CYB5R4, CYBA,
CYLD, CYTH4, CYTIP, DACH1, DAP3, DCAF7, DCN, DDIT4, DDX39A, DDX3Y, DDX5, DDX60, DEF6, DERA, DHFR, DHFR2, DLC1, DNAH12, DOCK10, DOCK4, DOCK8, DPP7, DUSP6, DYSF, ECE1,
EEF1A1, EEF1A1P5, EGFL7, EHF, EID1, ELMO1, ELN, EMILIN1, EMILIN2, ENTPD1, EPB41L3, EPDR1, ERG, ESRP1, ETS1, ETV1, ETV6, F3, FAM171A1, FAM20C, FAP, FBLN5, FCER1G, FCGR2A, FCGR3A,
FCGR3B, FGD2, FGD3, FGD5, FGF14, FGR, FHAD1, FKBP15, FKBP5, FLI1, FLT1, FLVCR2, FMN1, FMNL3, FN1, FOXN3, FOXP2, FPR2, FPR3, FTH1, FTL, FYB1, GADD45B, GBP5, GCH1,
GIMAP7, GLDN, GLRX, GNA13, GNA14, GNG2, GPAA1, GPR39, GPRIN3, GPX3, GRHL2, GRK2, GRN, GUCY1A1, HCK, HCLS1, HECW2, HIF3A, HLA-DMB, HLA-DQA1, HLA-DQA2, HLA-DQB1, HLA-DQB2, HLA-DRA, HLA-DRB1,
HLA-DRB3, HLA-DRB4, HLA-DRB5, HMOX1, HOPX, IDH2, IFI44, IFI44L, IFRD1, IGF1, IGFBP7, IKZF1, IKZF3, IL10RA, IL17RA, IL7R, INO80D, INPP4B, INPP5D, INSIG1, IQGAP2, IRAK1, IRAK4, IRF8, IRX2,
ISG15, ITGA1, ITGA4, ITGA8, ITGAL, ITGAM, ITGAX, ITGB2, ITGB6, JAK3, JCAD, KCNE1, KCNJ15, KCNMA1, KDM5D, KHDRBS2, KIF26B, KLHL6, KRAS, KRT7, KYNU, LAIR1, LAIR2, LAMA2, LAMP3,
LAPTM5, LCP1, LCP2, LDHB, LDLR, LGALS9, LGALS9B, LGALS9C, LILRA1, LILRA2, LILRA3, LILRA4, LILRA6, LILRB1, LILRB2, LILRB5, LITAF, LLGL2, LMCD1, LMO3, LPP, LRRC32, LRRC8B, LRRK2, LTBP1,
LUM, LYN, MACC1, MACF1, MAFB, MAP3K1, MARCO, MCTP1, MECOM, MEF2C, METTL26, MIB1, MICAL1, MICALL2, MKNK2, MLKL, MLPH, MMP2, MNDA, MOB3B, MRC1, MS4A4A, MS4A4E, MS4A6A, MS4A6E,
MSL3, MSN, MSR1, MT-ATP8, MT-CYB, MT-ND1, MT-ND2, MT-ND4, MT-ND4L, MT-ND5, MT-ND6, MT1X, MT2A, MX1, MX2, MYH14, MYL12A, MYL12B, MYO10, MYO1F, MYO1G, NAPA, NAPSA, NAV1, NCALD,
NCBP3, NCF2, NCKAP1L, NCKAP5, NDNF, NEDD9, NIBAN1, NKX2-1, NLRC5, NOD1, NOSTRIN, NOTCH1, NPL, NR4A1, NRBP1, NRP1, OLR1, OST4, OTULINL, P2RX7, PAG1, PARM1, PARP10, PARP11, PARP14,
PARVG, PCDH17, PCDH9, PDE1C, PDE3B, PDGFRA, PDK4, PDLIM7, PDZRN3, PECAM1, PFDN5, PFKL, PFN1, PGGHG, PGP, PID1, PIEZO1, PIK3AP1, PIK3R5, PLA2G4C, PLA2G7, PLAC8, PLCB2, PLCB4, PLCG1,
PLCH1, PLCL2, PLEK, PLXNC1, PLXND1, PNPLA6, POLR2A, POU2F2, PPARG, PPDPF, PPIA, PPP1R16B, PRDM1, PRDM16, PREX1, PREX2, PRICKLE2, PRKCB, PRKCH, PRKCQ, PRR13, PRR16, PSG1, PSG3, PSG4,
PSG6, PSG7, PSG8, PSG9, PSMA1, PSMD11, PTGFR, PTMA, PTPN22, PTPRB, PTPRC, PTPRM, PYHIN1, RAB20, RAMP3, RANBP17, RASGEF1B, RASSF2, RASSF4, RBM3, RCSD1, RGCC, RGS1, RGS2, RHOH,
RHOJ, RNASE1, RNF144B, RPGR, RPL12, RPL13A, RPL18A, RPL21, RPL22, RPL27, RPL32, RPL34, RPL36A, RPL36AL, RPL37, RPL38, RPL39, RPL7A, RPL9, RPLP2, RPS11, RPS13, RPS15A, RPS16, RPS21,
RPS23, RPS24, RPS25, RPS27, RPS3A, RPS4X, RPS6, RPS8, RUNX1, RYR2, S100A11, S100A13, S100A4, SAMHD1, SAMSN1, SCAMP3, SCD, SCN7A, SCNN1B, SDR16C5, SELENOP, SEMA4B, SEPTIN6, SERPINA1, SERPINE1,
SFTPA1, SFTPA2, SFTPB, SFTPC, SGIP1, SH2D3C, SH3BGRL3, SH3KBP1, SH3TC1, SHANK3, SHROOM4, SIDT1, SIGIRR, SIGLEC1, SIGLEC24P, SIGLECL1, SIPA1, SKAP1, SLA, SLC11A1, SLC16A10, SLC22A3, SLC27A6, SLC2A14, SLC2A3,
SLC34A2, SLC8A1, SLCO2A1, SLCO2B1, SLCO4A1, SLFN12, SLFN12L, SMAD7, SMAP2, SNX10, SORL1, SP110, SPARCL1, SPI1, SRGN, SSR2, STAB1, STARD13, STAT4, STK17B, STON2, SUB1, SVIL, SYNGR2, SYTL1,
TAMALIN, TBX2, TBXAS1, TCIM, TFEC, TFPI, TGM2, THBS1, THBS2, THEMIS, TKT, TLN1, TLR2, TMC6, TMC8, TMEM100, TMEM125, TMEM163, TMEM51, TMPRSS2, TMSB10, TNC, TNFAIP2, TNFAIP3, TNFRSF14,
TNFRSF1B, TNS1, TOX, TOX2, TPT1, TPT1P8, TRPM2, TSPAN12, TSPAN14, TTC6, TTYH3, TYMP, TYROBP, UBALD2, UBASH3B, UHRF2, UQCR10, USP9Y, UTY, VAV1, VAV3, VCAN, VMP1, VSIG4, VWF,
WASHC2A, WASHC2C, WDFY4, WDR1, XBP1, ZBTB7A, ZDHHC14, ZEB2, ZFP36L2, ZNF385B, ZNF804A
